Organism: Caenorhabditis elegans
Source: WormBase phenotype annotations

Genes whose perturbation gives this phenotype (5):
- mex-5 (Zinc finger protein mex-5): (RNAi) WBPaper00044315
- mex-1 (C3H1-type domain-containing protein): (RNAi) WBPaper00027745
- mex-6 (Zinc finger protein mex-6): (RNAi) WBPaper00044315
- pop-1 (Protein pop-1): (RNAi) WBPaper00035290
- spn-4 (RRM domain-containing protein): (RNAi) WBPaper00044315

Phenotype: mRNA expression ectopic
Any variation that results in the cellular expression of an mRNA in cells/tissues, that is otherwise not observed in control animals.
Identifier: WBPhenotype:0001915
Parent terms: is a mRNA expression variant
